Structure: pars intercerebralis
Species: Drosophila melanogaster
Database: Alliance of Genome Resources curated wild-type expression
Description: Cell body rind region that lies in a medial cleft dividing the left and right superior protocerebrum, anterior to the calyces of the mushroom bodies and dorsal to the central complex. It contains numerous large and small somata of neurosecretory and neuromodulatory neurons. In the larva, these neurons are split into bilaterally symmetric clusters on either side of the medial cleft whereas in the adult they are one unpaired cluster (Siegmund and Korge, 2001, Velasco et al., 2007).
Identifier: FBbt:00005802
Synonyms: PI
Parent terms: is a cell body rind region; part of brain
Child terms with annotated genes: adult pars intercerebralis (92); embryonic pars intercerebralis (32); larval pars intercerebralis (10)

Genes expressed here (5):
- 5-HT1A (5-hydroxytryptamine (serotonin) receptor 1A): (adult stage, in situ reporter) PMID:21818550
- Arc1 (Activity-regulated cytoskeleton associated protein 1): (larval stage, in situ reporter) PMID:17707655
- for (foraging): (adult stage, in situ reporter) PMID:23284741
- pain (painless): (adult stage, in situ reporter) PMID:23247253
- qsm (quasimodo): (adult stage, in situ reporter) PMID:21530261

Further genes annotated to more specific terms (130):
- Aldh-III (Aldehyde dehydrogenase type III)
- Alp4 (Alkaline phosphatase 4)
- amon (amontillado)
- anox (anorexia)
- apt (apontic)
- AstA (Allatostatin A)
- AstA-R2 (Allatostatin A receptor 2)
- AstC-R1 (Allatostatin C receptor 1)
- AstC-R2 (Allatostatin C receptor 2)
- Atg16 (Autophagy-related 16)
- B4 (B4)
- bero (belly roll)
- bib (big brain)
- btd (buttonhead)
- Bx (Beadex)
- cas (castor)
- CG1544 (uncharacterized protein)
- CG1648 (uncharacterized protein)
- CG1663 (uncharacterized protein)
- CG2656 (uncharacterized protein)
- CG30116 (uncharacterized protein)
- CG31075 (uncharacterized protein)
- CG4213 (uncharacterized protein)
- CG42342 (uncharacterized protein)
- CG4476 (uncharacterized protein)
- CG44774 (uncharacterized protein)
- CG4887 (uncharacterized protein)
- CG7744 (uncharacterized protein)
- ChAT (Choline acetyltransferase)
- cnc (cap-n-collar)
- comm2 (comm2)
- cry (cryptochrome)
- Cyp6a17 (Cytochrome P450 6a17)
- dati (datilografo)
- Dh31 (Diuretic hormone 31)
- Dh31-R (Diuretic hormone 31 Receptor)
- Dh44 (Diuretic hormone 44)
- Dh44-R1 (Diuretic hormone 44 receptor 1)
- Dh44-R2 (Diuretic hormone 44 receptor 2)
- dimm (dimmed)
- dmrt99B (doublesex-Mab related 99B)
- dome (domeless)
- Dop1R1 (Dopamine 1-like receptor 1)
- Dsor1 (Downstream of raf1)
- dsx (doublesex)
- dysc (dyschronic)
- E(spl)m7-HLH (Enhancer of split m7, helix-loop-helix)
- E(spl)m8-HLH (Enhancer of split m8, helix-loop-helix)
- E(spl)mdelta-HLH (Enhancer of split mdelta, helix-loop-helix)
- E(spl)mgamma-HLH (Enhancer of split mgamma, helix-loop-helix)
- Ent2 (Equilibrative nucleoside transporter 2)
- ey (eyeless)
- Faa (Fumarylacetoacetase)
- Fas2 (Fasciclin 2)
- fd102C (forkhead domain 102C)
- FMRFa (FMRFamide)
- fru (fruitless)
- Fs (Follistatin)
- GABA-B-R2 (metabotropic GABA-B receptor subtype 2)
- Gad1 (Glutamic acid decarboxylase 1)
- gem (gemini)
- grsm (granny smith)
- HisCl1 (Histamine-gated chloride channel subunit 1)
- HLH4C (Helix loop helix protein 4C)
- Hmgcr (HMG Coenzyme A reductase)
- Hsp27 (Heat shock protein 27)
- hts (hu li tai shao)
- if (inflated)
- Ilp1 (Insulin-like peptide 1)
- Ilp2 (Insulin-like peptide 2)
- Ilp3 (Insulin-like peptide 3)
- Ilp5 (Insulin-like peptide 5)
- inc (insomniac)
- Kdm2 (Lysine demethylase 2)
- Kdm5 (Lysine demethylase 5)
- Ktl (Kctd12-like)
- L (Lobe)
- l(2)Mai179
- Lerp (lysosomal enzyme receptor protein)
- Lgr3 (Leucine-rich repeat-containing G protein-coupled receptor 3)
- Lgr4 (Leucine-rich repeat-containing G protein-coupled receptor 4)
- lilli (lilliputian)
- Lkr (Leucokinin receptor)
- Mip (Myoinhibiting peptide precursor)
- msk (moleskin)
- Nadk2 (NAD kinase 2, mitochondrial)
- natalisin (natalisin)
- nemy (no extended memory)
- NimB2 (Nimrod B2)
- NKCC (sodium potassium chloride cotransporter)
- Oct-TyrR (Octopamine-Tyramine receptor)
- Octbeta1R (Octopamine beta1 receptor)
- Octbeta2R (Octopamine beta2 receptor)
- Optix (optix)
- ort (ora transientless)
- Pdcd4 (Programmed cell death 4)
- Pdfr (Pigment-dispersing factor receptor)
- pdm3 (pou domain motif 3)
- per (period)
- Pi3K68D (Phosphatidylinositol 3-kinase 68D)
- PICK1 (Protein interacting with C kinase 1)
- PolD1 (DNA polymerase delta subunit 1)
- Rdl (Resistant to dieldrin)
- RhoGAP18B (Rho GTPase activating protein at 18B)
- RnrL (Ribonucleoside diphosphate reductase large subunit)
- S (Star)
- sax (saxophone)
- shot (short stop)
- SIFa (SIFamide)
- Sirup (Starvation-upregulated protein)
- Slob (Slowpoke binding protein)
- sNPF (short neuropeptide F precursor)
- sNPF-R (short neuropeptide F receptor)
- spin (spinster)
- stan (starry night)
- Sulf1 (Sulfated)
- Sytbeta (Synaptotagmin beta)
- Tab2 (TAK1-associated binding protein 2)
- Targ2 (Terminal ADP-ribose protein glycohydrolase 2)
- Tdc2 (Tyrosine decarboxylase 2)
- TfAP-2 (Transcription factor AP-2)
- Thor (thor)
- timeout (timeout)
- TkR99D (Tachykinin-like receptor at 99D)
- tll (tailless)
- trbl (tribbles)
- Tudor-SN (Tudor staphylococcal nuclease)
- uzip (unzipped)
- VGlut (Vesicular glutamate transporter)
- Vsx1 (Visual system homeobox 1)
